# sf1

Organism: Homo sapiens
Source: Harmonizome dataset GeneRIF Biological Term Annotations
Set type: biological term
Association: gene-biological term associations from literature-supported statements describing functions of genes
Measurement: association by literature curation

splicing factor 1. This gene encodes a nuclear pre-mRNA splicing factor. The encoded protein specifically recognizes the intron branch point sequence and is required for the early stages of spliceosome assembly. Alternate splicing results in multiple transcript variants. [provided by RefSeq, May 2010] (NCBI Entrez Gene Database, 7536)

Genes (64):
- CYP11B1 (cytochrome P450 family 11 subfamily B member 1)
- CYP17A1 (cytochrome P450 family 17 subfamily A member 1)
- USF1 (upstream transcription factor 1)
- JUN (Jun proto-oncogene, AP-1 transcription factor subunit)
- FOS (Fos proto-oncogene, AP-1 transcription factor subunit)
- TRAPPC2 (trafficking protein particle complex subunit 2)
- CGA (glycoprotein hormones, alpha polypeptide)
- MUC1 (mucin 1, cell surface associated)
- ANGPT2 (angiopoietin 2)
- CYP11A1 (cytochrome P450 family 11 subfamily A member 1)
- RNF31 (ring finger protein 31)
- SF3B1 (splicing factor 3b subunit 1)
- GATA6 (GATA binding protein 6)
- ENO1 (enolase 1)
- SF1 (splicing factor 1)
- GATA4 (GATA binding protein 4)
- MIR320A (microRNA 320a)
- GSTA1 (glutathione S-transferase alpha 1)
- SULT2A1 (sulfotransferase family 2A member 1)
- TRERF1 (transcriptional regulating factor 1)
- STARD7 (StAR related lipid transfer domain containing 7)
- SREBF1 (sterol regulatory element binding transcription factor 1)
- TCF21 (transcription factor 21)
- SALL4 (spalt like transcription factor 4)
- POU5F1 (POU class 5 homeobox 1)
- FDXR (ferredoxin reductase)
- U2AF1 (U2 small nuclear RNA auxiliary factor 1)
- ASAH1 (N-acylsphingosine amidohydrolase 1)
- USF2 (upstream transcription factor 2, c-fos interacting)
- HSD3B2 (hydroxy-delta-5-steroid dehydrogenase, 3 beta- and steroid delta-isomerase 2)
- IPMK (inositol polyphosphate multikinase)
- DGKQ (diacylglycerol kinase theta)
- LHX3 (LIM homeobox 3)
- CELF3 (CUGBP Elav-like family member 3)
- PUF60 (poly(U) binding splicing factor 60)
- FOXL2 (forkhead box L2)
- SMAD3 (SMAD family member 3)
- CEBPB (CCAAT enhancer binding protein beta)
- E2F1 (E2F transcription factor 1)
- CYP11B2 (cytochrome P450 family 11 subfamily B member 2)
- SOX9 (SRY-box transcription factor 9)
- GSTA2 (glutathione S-transferase alpha 2)
- PITX1 (paired like homeodomain 1)
- CYP19A1 (cytochrome P450 family 19 subfamily A member 1)
- RB1 (RB transcriptional corepressor 1)
- STAR (steroidogenic acute regulatory protein)
- SF3A2 (splicing factor 3a subunit 2)
- SF3A3 (splicing factor 3a subunit 3)
- SRY (sex determining region Y)
- LIPE (lipase E, hormone sensitive type)
- MC2R (melanocortin 2 receptor)
- PAX8 (paired box 8)
- TCF7L2 (transcription factor 7 like 2)
- SF3A1 (splicing factor 3a subunit 1)
- GSTA3 (glutathione S-transferase alpha 3)
- NR5A1 (nuclear receptor subfamily 5 group A member 1)
- U2AF2 (U2 small nuclear RNA auxiliary factor 2)
- CDK7 (cyclin dependent kinase 7)
- NR5A2 (nuclear receptor subfamily 5 group A member 2)
- NR0B1 (nuclear receptor subfamily 0 group B member 1)
- MIAT (myocardial infarction associated transcript)
- ESR1 (estrogen receptor 1)
- CTNNB1 (catenin beta 1)
- GSTA4 (glutathione S-transferase alpha 4)
